Set: rxr
Species: Homo sapiens
Database: Harmonizome dataset GeneRIF Biological Term Annotations
Description: Combining with 9-cis retinoic acid and transmitting the signal to the transcriptional machinery by interacting selectively and non-covalently with a specific DNA sequence in order to modulate transcription by RNA polymerase II. (Gene Ontology, GO_0004886)
Set type: biological term
Association: gene-biological term associations from literature-supported statements describing functions of genes
Measurement: association by literature curation

Genes (31):
ABCA1, ADIPOR1, CDKN1A, CNOT1, CSNK1A1, CYP3A4, DIO2, ETV6, HLA-DRB1, MARCO, MTDH, NCOR1, NCOR2, NPM1, NR1H2, NR1H4, NR1I2, PLA2G15, PML, PPARA, PPARG, PRKCA, RARA, RARB, RNF8,
RXRA, RXRB, RXRG, SLC6A6, UGT1A1, VDR
